response to axon injury
Homo sapiens, Harmonizome dataset GO Biological Process Annotations 2015

Any process that results in a change in state or activity of a cell or an organism (in terms of movement, secretion, enzyme production, gene expression, etc.) as a result of an axon injury stimulus. (Gene Ontology, GO_0048678)

Link: http://amigo.geneontology.org/amigo/term/GO:0048678
Set type: biological process

Genes (40):
AIF1 APOA1 APOD APOE ARF4 ARG1 BAX BCL2 CDK1 CHL1 CSPG5 CTNNA1 DPYSL3 DRD2 EPO FGFR3 GIP GIPR ISL1 JAK2 JAM3 JUN LGALS1 LYN MAP2K1
MATN2 MATN4 MAX NEFL NREP NTRK1 NTRK3 RTN4RL1 RTN4RL2 SOD1 SOD2 TNC TSPO TXN2 UCK2
